Organism: Mus musculus
Source: miEAA, miRBase Seed family mature

microRNAs (1):
- mmu-miR-697

microRNA set: ACAUCCU
